GO term: histamine catabolic process
Species: Homo sapiens
Database: Gene Ontology annotations
Description: The chemical reactions and pathways resulting in the breakdown of histamine, a physiologically active amine, found in plant and animal tissue and released from mast cells as part of an allergic reaction in humans.
Identifier: GO:0001695
Synonyms: histamine breakdown; histamine catabolism; histamine degradation
Parent terms: is a histamine metabolic process; is a biogenic amine catabolic process; is a imidazole-containing compound catabolic process
Aspect: biological process
Evidence codes: IDA direct assay

Genes annotated directly (1):
- HNMT (histamine N-methyltransferase): involved in, IDA PMID:26206890
